# BARD1

Organism: Homo sapiens
Source: Harmonizome dataset NURSA Protein-Protein Interactions
Set type: interacting protein
Association: protein-protein associations by co-occurrence of proteins in complexes recovered using IP-MS
Measurement: protein complex by immuno-precipitation followed by mass spectrometry

BRCA1 associated RING domain 1. This gene encodes a protein which interacts with the N-terminal region of BRCA1. In addition to its ability to bind BRCA1 in vivo and in vitro, it shares homology with the 2 most conserved regions of BRCA1: the N-terminal RING motif and the C-terminal BRCT domain. The RING motif is a cysteine-rich sequence found in a variety of proteins that regulate cell growth, including the products of tumor suppressor genes and dominant protooncogenes. This protein also contains 3 tandem ankyrin repeats. The BARD1/BRCA1 interaction is disrupted by tumorigenic amino acid substitutions in BRCA1, implying that the formation of a stable complex between these proteins may be an essential aspect of BRCA1 tumor suppression. This protein may be the target of oncogenic mutations in breast or ovarian cancer. Multiple alternatively spliced transcript variants encoding different isoforms have been found for this gene. [provided by RefSeq, Sep 2013] (NCBI Entrez Gene Database, 580)

Genes (2):
- BRCA1 (BRCA1 DNA repair associated)
- ERH (ERH mRNA splicing and mitosis factor)

Link: http://www.ncbi.nlm.nih.gov/gene/580
